GO term: early endosome
Species: Xenopus laevis
Database: Gene Ontology annotations
Description: A membrane-bounded organelle that receives incoming material from primary endocytic vesicles that have been generated by clathrin-dependent and clathrin-independent endocytosis; vesicles fuse with the early endosome to deliver cargo for sorting into recycling or degradation pathways.
Identifier: GO:0005769
Parent terms: is a endosome
Child terms with annotated genes: early endosome membrane (113)
Aspect: cellular component
Evidence codes: IDA direct assay; IEA electronic annotation; ISS sequence or structural similarity

Genes annotated directly (7):
- bltp3b.L (bridge-like lipid transfer protein family member 3B L homeolog): located in, ISS; IEA
- kcnq1.L (potassium channel, voltage gated KQT-like subfamily Q, member 1 L homeolog): colocalizes with, ISS
- mapkap1.L (MAPK associated protein 1 L homeolog): is active in, ISS
- mmgt1.L (membrane magnesium transporter 1 L homeolog): located in, ISS; IEA
- ppp1r21.L (protein phosphatase 1 regulatory subunit 21 L homeolog): located in, ISS; IEA
- rab5a.L (RAB5A, member RAS oncogene family L homeolog): is active in, IDA PMID:30612743
- washc1.L (WASH complex subunit 1 L homeolog): located in, IEA; ISS

Genes annotated directly: located in, IEA (90):
- rab31.S (RAB31, member RAS oncogene family S homeolog)
- uvrag.S (UV radiation resistance associated S homeolog)
- pheta2.S (PH domain containing endocytic trafficking adaptor 2 S homeolog)
- atp11c.L (ATPase, class VI, type 11C L homeolog)
- tlr3.L (toll like receptor 3 L homeolog)
- adrb1.L (adrenoceptor beta 1 L homeolog)
- adrb2.L (adrenoceptor beta 2 L homeolog)
- dbnl.S (drebrin like S homeolog)
- vps26b.L (VPS26 retromer complex component B L homeolog)
- ccdc93.L (coiled-coil domain containing 93 L homeolog)
- zfyve16.S (zinc finger FYVE-type containing 16 S homeolog)
- vps26a.S (VPS26 retromer complex component A S homeolog)
- snx31.S (sorting nexin 31 S homeolog)
- rab22a.L (RAB22A, member RAS oncogene family L homeolog)
- epha4.S (EPH receptor A4 S homeolog)
- erbb2.L (erb-b2 receptor tyrosine kinase 2 L homeolog)
- tmem230.L (transmembrane protein 230 L homeolog)
- rabgef1.L (RAB guanine nucleotide exchange factor (GEF) 1 L homeolog)
- pacsin2.S (protein kinase C and casein kinase substrate in neurons 2 S homeolog)
- ptp4a3.S (protein tyrosine phosphatase type IVA, member 3 S homeolog)
- tbck.L (TBC1 domain containing kinase L homeolog)
- atp11a.S (ATPase, class VI, type 11A S homeolog)
- immp2l.L (inner mitochondrial membrane peptidase subunit 2 L homeolog)
- arrdc3.S (arrestin domain containing 3 S homeolog)
- atp11b.L (ATPase, class VI, type 11B L homeolog)
- map2k1.S (mitogen-activated protein kinase kinase 1 S homeolog)
- appl1.S (adaptor protein, phosphotyrosine interacting with PH domain and leucine zipper 1 S homeolog)
- sh3gl2.L (SH3-domain GRB2-like 2 L homeolog)
- zfyve9.L (zinc finger FYVE-type containing 9 L homeolog)
- rps6kc1.S (ribosomal protein S6 kinase, 52kDa, polypeptide 1 S homeolog)
- vps35.S (VPS35 retromer complex component S homeolog)
- snx3.L (sorting nexin 3 L homeolog)
- rabep1.L (rabaptin, RAB GTPase binding effector protein 1 L homeolog)
- atp11c.S (ATPase, class VI, type 11C S homeolog)
- zfyve9.S (zinc finger FYVE-type containing 9 S homeolog)
- vps33a.L (VPS33A, CORVET/HOPS core subunit L homeolog)
- snx27.S (sorting nexin family member 27 S homeolog)
- rabep1.S (rabaptin, RAB GTPase binding effector protein 1 S homeolog)
- lrp6.L (LDL receptor related protein 6 L homeolog)
- ppp1r21.S (protein phosphatase 1 regulatory subunit 21 S homeolog)
- gper1.S (G protein-coupled estrogen receptor 1 S homeolog)
- rab22a.S (RAB22A, member RAS oncogene family S homeolog)
- uvrag.L (UV radiation resistance associated L homeolog)
- rabgef1.S (RAB guanine nucleotide exchange factor (GEF) 1 S homeolog)
- epha4.L (EPH receptor A4 L homeolog)
- map2k1.L (mitogen-activated protein kinase kinase 1 L homeolog)
- vps35.L (VPS35 retromer complex component L homeolog)
- vipas39.L (VPS33B interacting protein, apical-basolateral polarity regulator, spe-39 homolog L homeolog)
- snx1.L (sorting nexin 1 L homeolog)
- vps33a.S (VPS33A, CORVET/HOPS core subunit S homeolog)
- erbb2.S (erb-b2 receptor tyrosine kinase 2 S homeolog)
- gatd1.L (glutamine amidotransferase class 1 domain containing 1 L homeolog)
- myo1d.S (myosin ID S homeolog)
- XB5957062.L (provisional ortholog of pleckstrin homology domain containing A3 L homeolog)
- rps6kc1.L (ribosomal protein S6 kinase, 52kDa, polypeptide 1 L homeolog)
- wdfy1.S (WD repeat and FYVE domain containing 1 S homeolog)
- adrb2.S (adrenoceptor beta 2 S homeolog)
- ptp4a3.L (protein tyrosine phosphatase type IVA, member 3 L homeolog)
- rnf11.L (ring finger protein 11 L homeolog)
- appl1.L (adaptor protein, phosphotyrosine interacting with PH domain and leucine zipper 1 L homeolog)
- arrdc3.L (arrestin domain containing 3 L homeolog)
- atp11a.L (ATPase, class VI, type 11A L homeolog)
- bace1.S (beta-site APP-cleaving enzyme 1 S homeolog)
- snx27.L (sorting nexin family member 27 L homeolog)
- wdfy2.S (WD repeat and FYVE domain containing 2 S homeolog)
- pheta2.L (PH domain containing endocytic trafficking adaptor 2 L homeolog)
- gper1.L (G protein-coupled estrogen receptor 1 L homeolog)
- dbnl.L (drebrin like L homeolog)
- ldlr.L (low density lipoprotein receptor L homeolog)
- sh3gl3.S (SH3-domain GRB2-like 3 S homeolog)
- snx17.S (sorting nexin 17 S homeolog)
- apoa5.L (apolipoprotein A5 L homeolog)
- vps26a.L (VPS26 retromer complex component A L homeolog)
- wdfy1.L (WD repeat and FYVE domain containing 1 L homeolog)
- sh3gl3.L (SH3-domain GRB2-like 3 L homeolog)
- tmem230.S (transmembrane protein 230 S homeolog)
- sh3gl2.S (SH3-domain GRB2-like 2 S homeolog)
- myo1d.L (myosin ID L homeolog)
- sgk3.S (serum/glucocorticoid regulated kinase family member 3 S homeolog)
- rabgap1l.S (RAB GTPase activating protein 1-like S homeolog)
- snx17.L (sorting nexin 17 L homeolog)
- wdfy2.L (WD repeat and FYVE domain containing 2 L homeolog)
- zfyve16.L (zinc finger FYVE-type containing 16 L homeolog)
- rnf11.S (ring finger protein 11 S homeolog)
- sgk3.L (serum/glucocorticoid regulated kinase family member 3 L homeolog)
- snx3.S (sorting nexin 3 S homeolog)
- pheta1.L (PH domain containing endocytic trafficking adaptor 1 L homeolog)
- apoa5.S (apolipoprotein A5 S homeolog)
- rabgap1l.L (RAB GTPase activating protein 1-like L homeolog)
- bace1.L (beta-site APP-cleaving enzyme 1 L homeolog)

Genes annotated directly: located in, ISS (5):
cxcr4.L, cxcr4.S, mmgt1.S, usp10.L, usp10.S

Further genes annotated to more specific terms (97):
- plekhf2.S (pleckstrin homology and FYVE domain containing 2 S homeolog)
- slc31a1.S (solute carrier family 31 (copper transporter), member 1 S homeolog)
- slc15a4.S (solute carrier family 15 member 4 S homeolog)
- pdlim4.S (PDZ and LIM domain 4 S homeolog)
- stam.L (signal transducing adaptor molecule L homeolog)
- mtmr4.L (myotubularin related protein 4 L homeolog)
- nsg1.S (neuronal vesicle trafficking associated 1 S homeolog)
- rab5b.L (RAB5B, member RAS oncogene family L homeolog)
- tmem163.S (transmembrane protein 163 S homeolog)
- syndig1.L (synapse differentiation inducing 1 L homeolog)
- stx12.L (syntaxin 12 L homeolog)
- ehd1.L (EH domain containing 1 L homeolog)
- rab5b.S (RAB5B, member RAS oncogene family S homeolog)
- rab11fip5.L (RAB11 family interacting protein 5 (class 1) L homeolog)
- rab4b.L (RAB4B member RAS oncogene family L homeolog)
- clvs1.L (clavesin 1 L homeolog)
- zfyve28a.L (zinc finger FYVE-type containing 28a L homeolog)
- clcn3.S (chloride channel, voltage-sensitive 3 S homeolog)
- abcb6.L (ATP binding cassette subfamily B member 6 (LAN blood group) L homeolog)
- ntrk1.L (neurotrophic receptor tyrosine kinase 1 L homeolog)
- mapkap1.S (MAPK associated protein 1 S homeolog)
- gga3.S (golgi-associated, gamma adaptin ear containing, ARF binding protein 3 S homeolog)
- dagla.S (diacylglycerol lipase, alpha S homeolog)
- pld3.L (phospholipase D family member 3 L homeolog)
- ldlrad4.L (low density lipoprotein receptor class A domain containing 4 L homeolog)
- pi4k2b.L (phosphatidylinositol 4-kinase type 2 beta L homeolog)
- ocrl.S (oculocerebrorenal syndrome of Lowe S homeolog)
- marchf8.S (membrane associated ring-CH-type finger 8 S homeolog)
- snx21.L (sorting nexin family member 21 L homeolog)
- tpcn1.L (two pore segment channel 1 L homeolog)
- pmepa1.S (prostate transmembrane protein, androgen induced 1 S homeolog)
- plpp2.L (phospholipid phosphatase 2 L homeolog)
- snx21.S (sorting nexin family member 21 S homeolog)
- pld3.S (phospholipase D family member 3 S homeolog)
- snx2.S (sorting nexin 2 S homeolog)
- inpp5b.L (inositol polyphosphate-5-phosphatase B L homeolog)
- zfyve28a.S (zinc finger FYVE-type containing 28a S homeolog)
- ldlrad4.S (low density lipoprotein receptor class A domain containing 4 S homeolog)
- marchf3.L (membrane associated ring-CH-type finger 3 L homeolog)
- pikfyve.L (phosphoinositide kinase, FYVE finger containing L homeolog)
- arl8b.S (ARF like GTPase 8B S homeolog)
- ocrl.L (oculocerebrorenal syndrome of Lowe L homeolog)
- sorl1.L (sortilin-related receptor, L(DLR class) A repeats containing L homeolog)
- inpp4a.S (inositol polyphosphate-4-phosphatase type I A S homeolog)
- hgs.L (hepatocyte growth factor-regulated tyrosine kinase substrate L homeolog)
- cftr.S (cystic fibrosis transmembrane conductance regulator S homeolog)
- pi4k2b.S (phosphatidylinositol 4-kinase type 2 beta S homeolog)
- stam2.S (signal transducing adaptor molecule 2 S homeolog)
- tmem163.L (transmembrane protein 163 L homeolog)
- rab5a.S (RAB5A, member RAS oncogene family S homeolog)
- snx20.L (sorting nexin 20 L homeolog)
- dagla.L (diacylglycerol lipase, alpha L homeolog)
- slc39a14.S (solute carrier family 39 (zinc transporter), member 14 S homeolog)
- ephb1.L (EPH receptor B1 L homeolog)
- clcn3.L (chloride channel, voltage-sensitive 3 L homeolog)
- gga1.L (golgi-associated, gamma adaptin ear containing, ARF binding protein 1 L homeolog)
- napepld.S (N-acyl phosphatidylethanolamine phospholipase D S homeolog)
- napepld.L (N-acyl phosphatidylethanolamine phospholipase D L homeolog)
- ehd1.S (EH domain containing 1 S homeolog)
- rab5c.L (RAB5C, member RAS oncogene family L homeolog)
- marchf3.S (membrane associated ring-CH-type finger 3 S homeolog)
- rab4b.S (RAB4B member RAS oncogene family S homeolog)
- abcc4.L (ATP binding cassette subfamily C member 4 L homeolog)
- nsg1.L (neuronal vesicle trafficking associated 1 L homeolog)
- lamp5.S (lysosomal associated membrane protein family member 5 S homeolog)
- slc31a1.L (solute carrier family 31 (copper transporter), member 1 L homeolog)
- cftr.L (cystic fibrosis transmembrane conductance regulator L homeolog)
- rab14.S (RAB14, member RAS oncogene family S homeolog)
- sh3gl1.S (SH3-domain GRB2-like 1 S homeolog)
- gga1.S (golgi-associated, gamma adaptin ear containing, ARF binding protein 1 S homeolog)
- clvs2.L (clavesin 2 L homeolog)
- pmepa1.L (prostate transmembrane protein, androgen induced 1 L homeolog)
- kif16b.L (kinesin family member 16B L homeolog)
- sh3gl1.L (SH3-domain GRB2-like 1 L homeolog)
- marchf8.L (membrane associated ring-CH-type finger 8 L homeolog)
- clvs1.S (clavesin 1 S homeolog)
- plekhf2.L (pleckstrin homology and FYVE domain containing 2 L homeolog)
- vps41.S (VPS41, HOPS complex subunit S homeolog)
- stam2.L (signal transducing adaptor molecule 2 L homeolog)
- slc15a4.L (solute carrier family 15 member 4 L homeolog)
- mtmr2.S (myotubularin related protein 2 S homeolog)
- washc2c.L (WASH complex subunit 2C L homeolog)
- ephb1.S (EPH receptor B1 S homeolog)
- snx2.L (sorting nexin 2 L homeolog)
- LOC108705066 (ephrin type-B receptor 2)
- stx7.L (syntaxin 7 L homeolog)
- syndig1.S (synapse differentiation inducing 1 S homeolog)
- appl2.L (adaptor protein, phosphotyrosine interacting with PH domain and leucine zipper 2 L homeolog)
- pdlim4.L (PDZ and LIM domain 4 L homeolog)
- mtmr2.L (myotubularin related protein 2 L homeolog)
- snx16.S (sorting nexin 16 S homeolog)
- slc39a14.L (solute carrier family 39 (zinc transporter), member 14 L homeolog)
- arl8b.L (ARF like GTPase 8B L homeolog)
- snx16.L (sorting nexin 16 L homeolog)
- inpp4a.L (inositol polyphosphate-4-phosphatase type I A L homeolog)
- rufy1.L (RUN and FYVE domain containing 1 L homeolog)
- stam.S (signal transducing adaptor molecule S homeolog)
